# mir-9847

Organism: Sus scrofa
Source: miEAA, miRBase Family precursor

microRNAs (2):
ssc-mir-9847-2 ssc-mir-9847-1
